Gene list: GRHL3-AS1
Species: Homo sapiens
Database: Enrichr library lncHUB lncRNA Co-Expression
Set type: genes whose expression correlates most with the named gene across public RNA-seq samples
Resource: https://amp.pharm.mssm.edu/lnchub/

Genes (100):
- ABCC5 (ATP binding cassette subfamily C member 5)
- ADAD2 (adenosine deaminase domain containing 2)
- ADGRF4 (adhesion G protein-coupled receptor F4)
- ARHGAP23 (Rho GTPase activating protein 23)
- ARHGEF19 (Rho guanine nucleotide exchange factor 19)
- ATP1B3 (ATPase Na+/K+ transporting subunit beta 3)
- BICD2 (BICD cargo adaptor 2)
- BUB1B-PAK6 (BUB1B-PAK6 readthrough)
- CAPN1 (calpain 1)
- CAPNS2 (calpain small subunit 2)
- CERS3 (ceramide synthase 3)
- CLCA2 (chloride channel accessory 2)
- CRYBG2 (crystallin beta-gamma domain containing 2)
- CSTB (cystatin B)
- DENND2C (DENN domain containing 2C)
- DLG1 (discs large MAGUK scaffold protein 1)
- DSC3 (desmocollin 3)
- DSG3 (desmoglein 3)
- DSP (desmoplakin)
- DUSP7 (dual specificity phosphatase 7)
- DVL3 (dishevelled segment polarity protein 3)
- EPHX3 (epoxide hydrolase 3)
- EVPL (envoplakin)
- EVPLL (envoplakin like)
- F11R (F11 receptor)
- FANCE (FA complementation group E)
- FAT2 (FAT atypical cadherin 2)
- FRRS1 (ferric chelate reductase 1)
- FZD6 (frizzled class receptor 6)
- GJB3 (gap junction protein beta 3)
- GJB5 (gap junction protein beta 5)
- GLTP (glycolipid transfer protein)
- GNA15 (G protein subunit alpha 15)
- GPR87 (G protein-coupled receptor 87)
- GRHL1 (grainyhead like transcription factor 1)
- GRHL3 (grainyhead like transcription factor 3)
- HAS3 (hyaluronan synthase 3)
- HES2 (hes family bHLH transcription factor 2)
- IQANK1 (IQ motif and ankyrin repeat containing 1)
- IRF6 (interferon regulatory factor 6)
- KLF5 (KLF transcription factor 5)
- KRT5 (keratin 5)
- LAD1 (ladinin 1)
- LYPD3 (LY6/PLAUR domain containing 3)
- MICALL1 (MICAL like 1)
- MTMR1 (myotubularin related protein 1)
- NAA50 (N-alpha-acetyltransferase 50, NatE catalytic subunit)
- NECTIN1 (nectin cell adhesion molecule 1)
- NECTIN4 (nectin cell adhesion molecule 4)
- NHSL3 (NHS like 3)
- OVOL1 (ovo like transcriptional repressor 1)
- P2RY1 (purinergic receptor P2Y1)
- PAK6 (p21 (RAC1) activated kinase 6)
- PARD3 (par-3 family cell polarity regulator)
- PARD6G (par-6 family cell polarity regulator gamma)
- PERP (p53 apoptosis effector related to PMP22)
- PGLYRP3 (peptidoglycan recognition protein 3)
- PGM2 (phosphoglucomutase 2)
- PITX1 (paired like homeodomain 1)
- PKP1 (plakophilin 1)
- PLEKHN1 (pleckstrin homology domain containing N1)
- PPP1R13L (protein phosphatase 1 regulatory subunit 13 like)
- PPP4R1 (protein phosphatase 4 regulatory subunit 1)
- PRICKLE3 (prickle planar cell polarity protein 3)
- PROM2 (prominin 2)
- PRRG4 (proline rich and Gla domain 4)
- RAB10 (RAB10, member RAS oncogene family)
- RAPGEFL1 (Rap guanine nucleotide exchange factor like 1)
- RARG (retinoic acid receptor gamma)
- REEP4 (receptor accessory protein 4)
- RHBDL2 (rhomboid like 2)
- RHOV (ras homolog family member V)
- RIPK4 (receptor interacting serine/threonine kinase 4)
- RNF168 (ring finger protein 168)
- S100A11 (S100 calcium binding protein A11)
- S1PR5 (sphingosine-1-phosphate receptor 5)
- SACK1B (scaffolding CK1 anchoring protein B)
- SACK1C (scaffolding CK1 anchoring protein C)
- SACK1H (scaffolding CK1 anchoring protein H)
- SDC1 (syndecan 1)
- SEMA4B (semaphorin 4B)
- SERPINB13 (serpin family B member 13)
- SERPINB5 (serpin family B member 5)
- SLC2A1 (solute carrier family 2 member 1)
- SOX15 (SRY-box transcription factor 15)
- SSH3 (slingshot protein phosphatase 3)
- TACSTD2 (tumor associated calcium signal transducer 2)
- TBX6 (T-box transcription factor 6)
- TMEM154 (transmembrane protein 154)
- TMEM40 (transmembrane protein 40)
- TP63 (tumor protein p63)
- TRIM29 (tripartite motif containing 29)
- TRIM7 (tripartite motif containing 7)
- TTC22 (tetratricopeptide repeat domain 22)
- USP31 (ubiquitin specific peptidase 31)
- WNT7B (Wnt family member 7B)
- ZBTB7C (zinc finger and BTB domain containing 7C)
- ZDHHC13 (zDHHC palmitoyltransferase 13)
- ZNF185 (zinc finger protein 185 with LIM domain)
- ZNF750 (zinc finger protein 750)
